Organism: Canis lupus familiaris
Source: Gene Ontology annotations
Aspect: biological process
Evidence codes: IEA electronic annotation

Genes annotated directly (1):
- CLDN3 (claudin 3): involved in, IEA

GO term: establishment of endothelial blood-brain barrier
Establishment of the endothelial barrier between the blood and the brain. The endothelial cells in the brain capillaries are packed tightly together preventing the passage of most molecules from the blood into the brain. Only lipid soluble molecules or those that are actively transported can pass through the blood-brain barrier.
Identifier: GO:0014045
Synonyms: establishment of endothelial BBB; establishment of endothelial blood/brain barrier
Parent terms: is a establishment of blood-brain barrier; is a establishment of endothelial barrier
